Gene list: Epilepsy benign neonatal dominant form
Species: Homo sapiens
Database: Enrichr library Rare Diseases AutoRIF Gene Lists
Set type: genes associated with a disease
Resource: https://amp.pharm.mssm.edu/geneshot/

Genes (22):
CA1 PRRT2 SCN8A WASF2 GALE KCNQ4 KCNQ1 KCNQ5 KCNQ3 KCNQ2 EPM2A CLCA2 SCN2A NAV1 CLC NHLRC1 ATP1A2 CD4 CDKL5 CLCN2 ARX LGI1
